Leukemic stem cells (ISCS), Blood
Homo sapiens, singleCellBase

Papers: C/EBPa and GATA-2 Mutations Induce Bilineage Acute Erythroid Leukemia through Transformation of a Neomorphic Neutrophil-Erythroid Progenitor
Tissue: Blood

Markers, PMID 32330454 (3):
- CD33 (CD33 molecule)
- CD34 (CD34 molecule)
- KIT (KIT proto-oncogene, receptor tyrosine kinase)
